GO term: adenosine catabolic process
Species: Caenorhabditis elegans
Database: Gene Ontology annotations
Description: The chemical reactions and pathways resulting in the breakdown of adenosine, adenine riboside, a ribonucleoside found widely distributed in cells of every type as the free nucleoside and in combination in nucleic acids and various nucleoside coenzymes.
Identifier: GO:0006154
Synonyms: adenosine breakdown; adenosine catabolism; adenosine degradation
Parent terms: is a adenosine metabolic process; is a purine ribonucleoside catabolic process
Aspect: biological process
Evidence codes: IBA biological aspect of ancestor

Genes annotated directly (2):
- adah-1 (adenosine deaminase): involved in, IBA
- adal-1 (Adenosine deaminase-like protein): involved in, IBA
